Organism: Mus musculus
Source: MSigDB 2026.2.Mm, Mammalian Phenotype Ontology

Members (35):
Agk, Bach2, Bahd1, Bcl3, Card11, Cd44, Clpp, Cog6, Dcaf15, Diaph1, Dph6, Elmo1, Fnip1, Gmds, Hbs1l, Hmgb1, Il2rb, Itk, Nckap1l, Ncr1, Nek8, Nfkb2, Nlrp1a, Ppp3cb, Psmb11,
Ptprc, Samd3, Serpina3g, Siglecg, Stat2, Tap1, Themis, Tmem127, Traf3ip3, Zfp335

Gene set: MP_DECREASED_CD8_POSITIVE_ALPHA_BETA_MEMORY_T_CELL_NUMBER
decreased number of CD8-positive, alpha-beta T cells with memory phenotype indicated by being CD45RO and CD127-positive, or also described as being CD25-negative, CD44-high, and CD122- high
Exact source: MP:0010839
